maintenance of translational fidelity
Schizosaccharomyces pombe, Gene Ontology annotations

Suppression of the occurrence of translational errors, such as codon-anticodon mis-paring, during the process of translation of a protein using an mRNA template.

Identifier: GO:1990145
Parent terms: is a macromolecule biosynthetic process; part of translation
Aspect: biological process
Evidence codes: EXP inferred from experiment; IBA biological aspect of ancestor; IC inferred by curator; TAS traceable author statement

Genes annotated directly (5):
- pth3 (peptide release factor): involved in, IC
- rps1202 (40S ribosomal protein eS12): involved in, IBA
- rps1201 (40S ribosomal protein eS12): involved in, IBA
- qtr2 (queuine tRNA-ribosyltransferase accessory subunit Qtrtd1/Qtr2): involved in, EXP PMID:30715423
- mbf1 (multiprotein bridging factor Mbf1): involved in, TAS PMID:30465652
